# ZNF302 (zinc finger protein 302)

Organism: Homo sapiens
Source: ChIP-Atlas target genes
Method: ChIP-seq peaks within 1 kb of the transcription start site, averaged over public experiments; at most 1,000 genes are listed

Genes ranked by mean peak score (193):
ALDH3B1, NPAS4, ARID4A, P4HB, CASC3, BMAL1, TYW2, CNOT1, BCL9, OPLAH, MPND, STAT6, PGP, CYP4F11, AKR1E2, VPS29, RAD9B, DOLPP1, PRAF2, SEC24C, USP17L5, USP17L30, USP17L29, USP17L28, USP17L27,
USP17L26, USP17L25, USP17L24, TMED1, ZFYVE27, CHD4, TEX19, IKBKG, ABCA3, RAMAC, PAXBP1, DHX40, MDGA1, DYNLT4, BTBD19, GBA1, BABAM1, TSLIG1, RBBP4, AP3M2, ZNF628, TBC1D15, SRP19, ZNF829, ZNF568,
HTR5A, MPDU1, LOC100996842, ZNF773, ZNF233, COPS6, PIP4P1, FOXRED2, GPR137, RHNO1, NUF2, FOXM1, ZNF574, SPRING1, RNFT2, COL6A1, ITGB3BP, EFCAB7, NFE2L1, ADGRG1, ZNF260, HOXB13, SFT2D2, NDUFAB1, ZNF527,
SMAP2, CWC25, FTL, SQSTM1, SERPINE1, CPPED1, TTI2, ZNF473, VRK3, TTC1, ZNF566, CDK5RAP2, POLR2J3, UNK, ECE1, ING4, ZCCHC7, SPACA6, SF3A3, STX16, DRC4, UBALD2, BICC1, ZNF793, ZNF461,
PNPO, ZNF292, ZNF790, CMTM3, NOP53, SGTA, ARSA, RAB7B, SLC7A5, LAMTOR1, WASF2, ZMYND8, IQSEC3, PLA2G7, C1orf74, WSCD1, ZNF383, ARHGDIA, ZBTB20, TRDMT1, RMP64, GNB2, ARHGAP39, ALKBH3, MYADM,
RPL37, RABGAP1L, PGAP2, NDUFS7, SUPV3L1, PRKAR1A, PWP1, COQ8B, SNRPA, ACTMAP, MIS12, MALSU1, DERL2, TDRKH, GLIS2, SPTY2D1, SEC14L1, BLOC1S1, ALDH3A2, CCDC137, TEAD4, RNASEK, TRUB2, TBXA2R, SNF8,
COQ4, CAPN2, KIFC1, ZNF573, NUP155, GSTA4, SLC33A2, MFF, FGD3, KLHL20, WDR74, TMEM184A, ZFP30, LDHA, AKT2, ZMPSTE24, LUC7L3, ATP5MC2, ARFGEF2, SEH1L, BCL7C, UBR4, DGCR8, BMS1, ZNF529,
SNRPB2, PRORP, PPP2R3C, GABPB2, CCDC187, SAE1, RPS7, C19orf33, NAA50, ATP6V1A, UBE2Z, TMEM268, CD300A, UBE2QL1, NAPEPLD, ZNF571, ZNF540, ZNF284
